# ZNF584 (zinc finger protein 584)

Organism: Homo sapiens
Source: ChEA3 tissue library, ovary
Content: genes co-expressed with the factor in samples of this tissue

Co-expressed genes (300):
RP11-486A14.1, RP11-71H17.1, SLC6A6P1, CLPS, KRT18P41, OR1P1, RP5-1065J22.4, CTD-2522B17.8, RP11-41L14.1, REXO1L4P, PSMC1P13, WBP11P1, RPL21P40, OR6F1, RPS15AP11, RP11-1060J15.5, CARS1P1, VHLL, RP11-423F24.3, MTHFD2P4, IQCB2P, RPL21P18, HMGB3P12, RP11-209A2.1, NOL8P1,
KRT18P33, OR1X5P, IDI2, TARDBPP1, RP11-113K21.3, FGFR3P1, OR2BH1P, DIRC1, RPL21P123, TPT1P4, MTCO2P23, VN1R83P, ITIH6, YWHAEP5, SLC22A16, CEP295NL, RP11-950K24.2, RP11-433P17.1, AC006028.11, AC073135.4, KLK3, RP11-651J20.1, CH17-8C20.5, RP11-33O4.2, AC068657.2,
BTF3L4P1, HNRNPA1P22, RP11-458I7.1, OR6S1, RP11-90P5.1, KDM1B, TMEM179, MTND1P14, CICP22, SLC22A11, OR7E161P, RPL7L1P9, FCRLB, RPS7P8, RPL23AP2, CIMIP7, SNX18P1Y, YBX1P8, GARIN3, PRELID3BP6, DUXAP7, CCDC27, B3GALNT1P1, METTL8P1, RP11-524L6.4,
EBAG9, SALL4P7, RP11-444J21.2, LILRP1, CTD-2008P7.6, AC005077.8, PSMD12P1, NBPF2P, BHLHE22, GAPDHP2, DNAJB7, LHFPL1, RP11-680E19.1, RP11-597A11.4, FTH1P3, AC069542.1, RP11-3D23.1, RP11-713H12.2, RP11-562A8.1, HNRNPA1P3, RP11-329J18.4, BIN2P1, RP11-466G12.3, RP5-966M1.4, ZCCHC18,
GRIK2, RP11-574M7.1, ADAM20P2, BTF3P12, ZNF322P1, USP32P3, RP11-402P6.15, ASIC3, FAM221B, RP11-434H6.2, GRM1, HAP1, OACYLP, FREM3, MTND4P23, TMEM200C, SFTPB, ZNF57, RP11-136I13.1, RP11-460N20.7, AKAP4, SUDS3P1, PELI3, FANCC, DELEC1,
SPATA31F1, MAGEE1, ZNF831, CYP4F12, RPL23AP66, RP11-451G4.2, LRRC37B, AC010150.1, BOD1L2, TESPA1, ZNF134, CAP1P2, DRC11, PRR13P3, CCNHP1, FNBP4, CUL1P1, KCNAB1, CLK3, SPPL2B, SPIC, SDHAP1, UBE2D1, MAGEA5P, CARD6,
RP11-244E17.1, FPGT-TNNI3K, ARIH2P1, RP11-449L13.2, SLC2A3P1, RELA, DNAJC5B, USP6, AC019097.7, MEI4, FKBP1B, BMP2KL, RP11-315D16.2, SYNE4, BRICD5, SNX18P2, CATSPER2, IL27RA, RP11-294O2.1, GS1-124K5.10, CTD-2206N4.4, CTD-2060C23.1, PRELID1P3, RP11-1223D19.2, GMPS,
RNASEL, RP11-162O14.1, RP11-162O14.2, RP11-112J1.1, DIS3L, NANOGP5, CFAP107, SRGAP2D, CICP4, MTHFD1L, RP3-347M6.1, HSPA8P3, EFHD2, ARMC7, RP13-39P12.2, CTD-3222D19.2, CSNK1A1, CTC-303L1.1, RP11-111M22.2, DHRS12, LEFTY2, CYP27C1, MRPL28, HNF1B, RP13-198D9.4,
AC064850.4, RP3-406A7.5, SLC36A1, CATSPERH, SNX30, AKR1B1P1, HMGB1P23, CTBP2P7, SUMO4, MTND4P6, RAC1P2, PYCR2, NIM1K, POU5F1P3, KLHL11, RP11-436M15.1, ANKHD1-EIF4EBP3, CFAP45, FDPSP1, RP11-813P10.2, MPHOSPH10, MPHOSPH9, ZNF233, ZNF749, DDX59,
RPP14, IGHV1OR15-2, DZANK1, CDC73, KRT8P33, CCT3, TRBV5-1, RP11-277B15.1, RAD51D, MMEL1, ABR, CLIP2, RP11-561O4.1, IQCH, NPM1P29, BMPR1AP1, AL365202.1, GPR37L1, RP11-484L7.1, AC008686.1, UBE2M, RP11-241I20.1, KRT24, C8orf44-SGK3, FAM3A,
ZNF750, OR52U1P, POPDC2, PSMD10P2, MFAP1P1, PIGUP1, KLHDC4, VPS52, FES, HTN3, CD244, QRSL1P3, NUP88, MRPL53P1, NRP1, LRRC37A, SETD6, EPS15, ATXN7L2, LRRK2, PDCL3P5, RP11-571F15.2, TACO1, C3, CCDC17,
SPATA31G1, RWDD4P1, GOLGA1, SLC38A7, TAS2R40, AC004813.1, FRG1KP, MRPS35P3, KRT8P44, RP11-272L13.4, ZNF547, ALG1L15P, CTD-2026D20.3, MUTYH, NUDT18, RP13-824C8.2, KNTC1, RHOXF2, PRPF39, PCDHGA12, RP11-248C1.3, RPL7AP33, RP11-424E7.6, RP11-458D21.5, CROT
